Organism: Homo sapiens
Source: miEAA, GO Annotations indirect mature

microRNAs (19):
hsa-miR-124-3p, hsa-miR-2115-5p, hsa-miR-3180-5p, hsa-miR-3670, hsa-miR-452-5p, hsa-miR-4659a-3p, hsa-miR-4659b-3p, hsa-miR-4676-3p, hsa-miR-516a-3p, hsa-miR-516b-3p, hsa-miR-520a-5p, hsa-miR-525-5p, hsa-miR-615-3p, hsa-miR-627-3p, hsa-miR-6728-3p, hsa-miR-6875-3p, hsa-miR-7162-5p, hsa-miR-892c-3p, hsa-miR-943

microRNA set: sedoheptulokinase activity (GO:0050277)
